Organism: Homo sapiens
Source: Harmonizome dataset GO Biological Process Annotations
Set type: biological process
Association: gene-biological process associations from curated gene annotations
Measurement: association by literature curation

Genes (7):
- BCAR1 (BCAR1 scaffold protein, Cas family member)
- CRIPTO (cripto, EGF-CFC family member)
- VIL1 (villin 1)
- SIRT2 (sirtuin 2)
- HGF (hepatocyte growth factor)
- MED1 (mediator complex subunit 1)
- NRP1 (neuropilin 1)

Gene list: cellular response to hepatocyte growth factor stimulus
Any process that results in a change in state or activity of a cell (in terms of movement, secretion, enzyme production, gene expression, etc.) as a result of a hepatocyte growth factor stimulus. (Gene Ontology, GO_0035729)
Link: http://amigo.geneontology.org/amigo/term/GO:0035729
